Gene list: PMC9899888-DataSheet 1.csv--DR-Down AS-Down
Species: Homo sapiens
Database: Enrichr library Rummagene signatures
Study: PMC9899888
Set type: gene sets mined from supplementary tables of open-access papers
Resource: https://rummagene.com/

Labelled down (17):
- CKB (creatine kinase B)
- DCBLD2 (discoidin, CUB and LCCL domain containing 2)
- DNAJC18 (DnaJ heat shock protein family (Hsp40) member C18)
- ENSA (endosulfine alpha)
- FAM161A (FAM161 centrosomal protein A)
- FERMT2 (FERM domain containing kindlin 2)
- KCNMA1 (potassium calcium-activated channel subfamily M alpha 1)
- KCTD10 (potassium channel tetramerization domain containing 10)
- MAP3K20 (mitogen-activated protein kinase kinase kinase 20)
- NCKAP1 (NCK associated protein 1)
- PARM1 (prostate androgen-regulated mucin-like protein 1)
- SLC38A1 (solute carrier family 38 member 1)
- SRI (sorcin)
- STK38L (serine/threonine kinase 38 like)
- TOX2 (TOX high mobility group box family member 2)
- TP53BP2 (tumor protein p53 binding protein 2)
- WFS1 (wolframin ER transmembrane glycoprotein)
